# neuronal cell fate specification variant WBPhenotype:0001510

Organism: Caenorhabditis elegans
Source: WormEnrichr library Phenotypes WormBase 2018
Set type: genes associated with a phenotype

Genes (30):
unc-37, hlh-2, R07B1.20, lin-11, fozi-1, odr-7, lol-1, ham-1, mcm-4, ast-1, hlh-3, vab-15, lsy-22, sel-10, nhr-67, lsy-20, lin-59, che-1, tlp-1, egl-13, hlh-16, lsy-21, ahr-1, C08F8.10, ets-5,
kin-10, ngn-1, ttx-3, unc-4, ref-2
